# Corneal Opacity

Organism: Homo sapiens
Source: DisGeNET, all sources
Class: Finding

Score 0.3 or more (4):
JAG1, GLB1, SLC4A4, WDR37

Score 0.1 to 0.3 (107):
CRYAA, ABCA1, APOA1, STS, ASAH1, BUB1, BUB1B, COL4A1, COL8A2, COL11A1, CRYBA4, CRYBB1, CRYBB2, CRYGC, CRYGD, CYP1B1, DAG1, ELN, FKTN, FGFR1, FLNB, FUCA1, KDSR, GJA1, GJA8,
GJB3, GLA, GTF2I, GUSB, IDUA, KIF11, KRAS, LCAT, LIMK1, LRP5, LTBP2, MAF, MMP14, NEU1, NF2, OCRL, PAX6, PDGFB, PDGFRB, PEX1, PEX6, PEX10, PEX12, PEX13, PEX14,
PIK3R1, CTSA, PEX19, PEX2, PEX5, ALDH18A1, REV3L, RFC2, SLC20A2, TAT, TBCE, CLIP2, PEX3, IKBKG, ELP1, PEX11B, BAZ1B, BUB3, XPR1, LARGE1, TRIP13, PEX16, PIGL, GTF2IRD1, CEP57,
RXYLT1, YAP1, POMT1, B4GAT1, POLR3A, PLXND1, PIGN, TBL2, POMT2, MBTPS2, RIPK4, ATAD3A, FERMT1, POMGNT1, PEX26, NGLY1, MCOLN1, MYORG, PORCN, FKRP, SRD5A3, FRAS1, SLC4A11, POMK, POMGNT2,
TWIST2, GJB4, B3GLCT, B3GALNT2, ATOH7, SUMF1, CRPPA

Score below 0.1, mostly text-mined (2):
TGFBI, RSPO1

UMLS: C0010038
